Organism: Danio rerio
Source: FishEnrichr library GO Biological Process GeneRIF Predicted zscore
Set type: genes predicted for the term from their co-expression with genes already linked to it

Genes (97):
- etsrp (ETS1-related protein)
- fgfr1a (fibroblast growth factor receptor 1a)
- rbpja (recombination signal binding protein for immunoglobulin kappa J region a)
- mkks (MKKS centrosomal shuttling protein)
- chd8 (chromodomain helicase DNA binding protein 8)
- selenoh (selenoprotein H)
- cyp2aa9 (cytochrome P450, family 2, subfamily AA, polypeptide 9)
- slc16a3b (solute carrier family 16 member 3b)
- pax3a (paired box 3a)
- pes1 (pescadillo ribosomal biogenesis factor 1)
- aspm (assembly factor for spindle microtubules)
- lamb1a (laminin subunit beta 1a)
- kif11 (kinesin family member 11)
- ripply1 (ripply transcriptional repressor 1)
- zbtb16a (zinc finger and BTB domain containing 16a)
- fignl1 (fidgetin like 1)
- dtl (denticleless E3 ubiquitin protein ligase adapter)
- irx7 (iroquois homeobox 7)
- anln (anillin, actin binding protein)
- smo (smoothened, frizzled class receptor)
- micall2a (mical-like 2a)
- greb1 (growth regulating estrogen receptor binding 1)
- hoxc9a (homeobox C9a)
- tlr1 (toll-like receptor 1)
- utp25 (UTP25 small subunit processor component)
- znf574 (zinc finger protein 574)
- selenon (selenoprotein N)
- her8a (hairy-related 8a)
- brca2 (BRCA2 DNA repair associated)
- ncaph (non-SMC condensin I complex, subunit H)
- mid1ip1l (MID1 interacting protein 1, like)
- pax3b (paired box 3b)
- cdx4 (caudal type homeobox 4)
- mespba (mesoderm posterior ba)
- tbx16l (T-box transcription factor 16, like)
- snai1b (snail family zinc finger 1b)
- efemp2a (EGF-like fibulin extracellular matrix protein 2a)
- her1 (hairy-related 1)
- fgf8a (fibroblast growth factor 8a)
- ca15b (carbonic anhydrase 15b)
- ahctf1 (AT-hook containing transcription factor 1)
- tnpo2a (transportin 2a)
- racgap1 (Rac GTPase activating protein 1)
- sox21a (SRY-box transcription factor 21a)
- hoxd4a (homeobox D4a)
- ncapd2 (non-SMC condensin I complex, subunit D2)
- plk1 (polo-like kinase 1 (Drosophila))
- cdkn1ca (cyclin dependent kinase inhibitor 1Ca)
- mxtx2 (mix-type homeobox gene 2)
- prpf8 (pre-mRNA processing factor 8)
- serpinh1b (serpin peptidase inhibitor, clade H (heat shock protein 47), member 1b)
- znfl1 (zinc finger-like gene 1)
- olig4 (oligodendrocyte transcription factor 4)
- vangl2 (VANGL planar cell polarity protein 2)
- edem1 (ER degradation enhancing alpha-mannosidase like protein 1)
- cdx1a (caudal type homeobox 1a)
- pak4 (p21 protein (Cdc42/Rac)-activated kinase 4)
- gar1 (GAR1 ribonucleoprotein)
- pard6gb (par-6 family cell polarity regulator gamma b)
- igf2bp1 (insulin like growth factor 2 mRNA binding protein 1)
- cad (carbamoyl-phosphate synthetase 2, aspartate transcarbamylase, and dihydroorotase)
- myf5 (myogenic factor 5)
- caprin2 (caprin family member 2)
- kif7 (kinesin family member 7)
- prickle1a (prickle homolog 1a)
- nog1 (noggin 1)
- rax (retina and anterior neural fold homeobox)
- hes3 (hes family bHLH transcription factor 3)
- dld (deltaD)
- gli1 (GLI family zinc finger 1)
- frem1b (Fras1 related extracellular matrix 1b)
- cers2b (ceramide synthase 2b)
- sass6 (SAS-6 centriolar assembly protein)
- hoxb1a (homeobox B1a)
- gli2a (GLI family zinc finger 2a)
- alcamb (activated leukocyte cell adhesion molecule b)
- hells (helicase, lymphoid specific)
- nkx2.7 (NK2 transcription factor related 7)
- wnt3a (wingless-type MMTV integration site family, member 3A)
- msgn1 (mesogenin 1)
- heatr1 (HEAT repeat containing 1)
- dag1 (dystroglycan 1)
- wnt5b (wingless-type MMTV integration site family, member 5b)
- tlr20.2 (toll-like receptor 20, tandem duplicate 2)
- lama1 (laminin subunit alpha 1)
- hmmr (hyaluronan mediated motility receptor)
- buc (bucky ball)
- neurog1 (neurogenin 1)
- jam3b (junctional adhesion molecule 3b)
- micall2b (mical-like 2b)
- top2a (DNA topoisomerase II alpha)
- lmo2 (LIM domain only 2 (rhombotin-like 1))
- nrp2b (neuropilin 2b)
- sox19b (SRY-box transcription factor 19b)
- sulf1 (sulfatase 1)
- jmjd6 (jumonji domain containing 6, arginine demethylase and lysine hydroxylase)
- rarab (retinoic acid receptor, alpha b)

Set: regulation of cell cycle process (GO:0010564)
